# MP_ABNORMAL_CALCIUM_LEVEL

Organism: Mus musculus
Source: MSigDB 2026.2.Mm, Mammalian Phenotype Ontology

any anomaly in the concentration of calcium in the body or bodily fluids

Members (386):
1500009L16Rik, 4931429L15Rik, 4933402N03Rik, 6430548M08Rik, Abcb4, Abcc5, Abcd3, Abhd8, Acbd5, Acy3, Adgrb3, Adgrl3, Adipor1, Agpat1, Akap7, Akap9, Akr1b1, Alb, Ankrd60, App, Aqp3, Arhgap18, Arhgap22, Arid3c, Arl5c,
Arpc1b, Art1, Asb15, Ash2l, Atp2b1, Atp6v1b1, Atp6v1h, Atpsckmt, Atxn7l1, AU021092, Aurkaip1, Avpi1, Bace2, Baiap2, Baz1b, Bcar3, Bcl7c, Bhlhe40, Bloc1s4, Bmp3, Borcs6, Bscl2, Btbd2, C1qc, C2cd2,
Cachd1, Cacna2d3, Calca, Calcr, Casp4, Casr, Cav1, Ccdc32, Ccdc78, Cd200, Cdc73, Cdh18, Cdh23, Celf4, Cenpo, Chaf1b, Chct1, Chd7, Clcn5, Clcnkb, Cldn16, Cldn2, Cldn4, Cldnd2, Clec2d,
Clk1, Clock, Cnih2, Col16a1, Col17a1, Col4a5, Cox7a2l, Cpap, Cpe, Cpeb4, Cpn1, Cracdl, Csf1, Csn1s1, Ctsa, Ctso, Cxcr2, Cyb561, Cyp24a1, Cyp27b1, Dbn1, Deup1, Dlx3, Dmp1, Dnah1,
Dnah5, Dnajc2, Dnajc30, Dnase1l2, Dpf3, Dpp8, Dsg1c, Duox2, Duoxa2, Edem1, Eftud2, Eid2b, Eif2ak2, Eif4e3, Eml3, Enpp1, Ensa, Entr1, Eps8l2, Ermp1, Etv6, Fads6, Fam184b, Fam20c, Fam222a,
Fam234b, Fam43a, Fbxo10, Fbxo42, Fcer1g, Fgf13, Fgf23, Foxj3, Frmd4a, Fryl, Galnt3, Gcgr, Gcm2, Gimap6, Gm2a, Gna11, Gnas, Gnb1l, Gng12, Gopc, Gpcpd1, Gpd1, Gpr4, Gpr63, Gprc6a,
Grhl3, Grid1, Gulo, Gys2, Hcfc2, Hectd1, Hibadh, Hlcs, Hnf1a, Hnf4a, Hnrnpab, Hspa4l, Hspb1, Il2ra, Il6st, Itch, Itga8, Itgb3, Jak1, Jakmip2, Kank1, Kcnh6, Kcnj10, Kcnk12, Kctd1,
Kctd5, Kctd9, Kdm4c, Keg1, Kin, Kl, Klf12, Kptn, Krt7, Ldlrad1, Lepr, Lmnb1, Lonrf2, Lonrf3, Lrba, Lrch2, Lrrc28, Lrrc3, Lrrc41, Lrrc78, Lrrc8c, Lrrfip1, Lypla1, Mab21l2, Man2a1,
Marco, Med11, Men1, Mgat2, Mir27a, Mmaa, Mmp15, Mmut, Mpzl3, Mrap2, Mrps25, Mstn, Mt4, Mtnr1a, Mxd4, Mybph, Mynn, Myof, Ndfip2, Ndrg3, Ndufs1, Necap2, Nedd1, Neil2, Neurod2,
Nfatc2ip, Ninj2, Nipsnap3b, Nlrp2, Nrsn2, Nsl1, Oaz2, Orai1, Pak6, Papola, Paqr5, Paqr6, Pbld1, Pcsk5, Pdcd6ip, Pdgfd, Pdgfrl, Pdpn, Peak1, Peds1, Pgap4, Pgpep1, Phex, Pierce2, Pik3cg,
Pitpnm1, Pkp4, Pla2g4e, Plcg2, Pld4, Plekha1, Plvap, Plxnc1, Pmepa1, Pmpca, Pof1b, Pold4, Ppp3ca, Prelp, Prlr, Prom2, Prpf6, Prrg2, Ptdss1, Ptger2, Ptgs2, Pth, Pth1r, Pthlh, Pygm,
Rab19, Rapgef4, Rbmx, Reps2, Rgl3, Rgp1, Rin3, Rint1, Rnf144b, Rnf180, Rnf214, Rogdi, Rpap3, Rpia, Rras, Rreb1, Rwdd2a, Rxfp2, S100a16, Sag, Samd9l, Satb2, Scgb1a1, Scoc, Scube3,
Sec31b, Sepsecs, Shank3, Sidt2, Sik3, Six1, Slc12a1, Slc12a3, Slc25a4, Slc26a1, Slc28a1, Slc2a12, Slc34a1, Slc34a2, Slc34a3, Slc38a10, Slc48a1, Slc4a1, Slc4a11, Slc4a4, Slitrk4, Smc6, Snx10, Specc1l, Sptlc3,
Stim1, Stk39, Stx17, Stxbp4, Sun3, Sun5, Syt17, Tarbp1, Tbc1d12, Tbc1d30, Tcea2, Tcf21, Tcirg1, Tctn3, Tex2, Tex261, Tfap2b, Tgif2, Tial1, Tldc2, Tmco6, Tmem100, Tmem203, Tmem218, Tmem225,
Tmem237, Tmem254, Tmem263, Tmem68, Tmprss6, Tnfrsf1a, Tnfsf11, Trmt2a, Trpv5, Tspan7, Ttc39a, Tubal3, Txnip, U2af2, Ube2i, Ubp1, Umod, Vdr, Vkorc1l1, Wbp1l, Wdr37, Wdr38, Wdr73, Wwox, Xdh,
Zdhhc20, Zfand3, Zfp106, Zfp280d, Zfp445, Zfp61, Zfyve26, Zmym4, Znhit6, Zscan10, Zzef1

Exact source: MP:0020879
